Organism: Homo sapiens
Source: ChEA3 tissue library, liver
Content: genes co-expressed with the factor in samples of this tissue

Co-expressed genes (300):
KLF9, WEE1, TRIB1, TCIM, NFIL3, SOCS6, C9orf72, CDC37L1, SNIP1, CSRNP1, GADD45B, KLF11, EGR2, GEM, ATF3, ETS2, NR4A3, BHLHE40, ASPN, GADD45A, RND3, NFE2L2, FBXO3, MEAF6, MCL1,
TSC22D2, KLHL15, SOCS2, NAB2, SDC4, MAP3K2, ZSWIM6, ZFAND5, CXCL2, KDSR, IL1RN, RETREG1, HECA, ZBTB21, RCAN1, DUSP10, SPRR2C, FOXO1, SLC38A2, PLPP3, PNRC1, OGN, YPEL2, SCML1, MAFF,
LORICRIN, CREM, UAP1, LONRF1, ZNF25, HES1, MBNL2, RNFT1, MBIP, N4BP2L1, DDX24, SPRY2, ATP5PBP5, FERMT2, HBP1, SERPINB8, PHLDA1, CDRT15P2, AHR, GPAT3, CSNK1G3, KLKP1, KLK2, ISM1, ANGPTL1,
CHSY1, SMARCA2, DMP1, MICU3, NKIRAS1, ALAS1, NOAZFP, CPEB3, ZNF12, SPRR2D, RP11-627D16.2, RP11-124G5.2, BTBD19, DCHS2, AC016727.3, TANK, PPP1R15B, CFL2, ROBO3, MYNN, SGMS2, MARCHF5, HIC1, PCSK2, RAB5A,
ACADM, IBSP, BNIP2, RP11-304F15.5, PDLIM5, RP11-375A20.1, MEPE, FBXL3, NR3C1, MIER1, CTD-2367A17.1, ADAMTS1, KRTAP6-2, UBTFL8, GAREM1, EGR1, DIRAS3, BNIP3P41, SOWAHC, SPOCK3, PLSCR4, ASPA, FRMD4B, PITPNB, CLEC4GP1,
C1QTNF7, SLC30A1, CNOT6L, KLF6, MINDY3, CCL2, RANBP3L, MXRA8, BCO2, MIDEAS, DUSP6, CPEB4, ESD, RAB21, CACNA1I, DEPDC7, LIPI, PABIR1, RP11-973N13.5, OR7E154P, LAMP5, AGTR1, PLIN2, NCOA7, COLEC10,
TIPARP, LRCH1, HIPK3, JDP2, ZNF800, KLHDC1, MIOS, GAPDHP48, NAP1L5, WNT11, FAM110C, ALX4, PPM1A, CCDC71L, PANK1, LURAP1L, EDNRB, PDZRN4, SLCO1B1, YRDC, PPIL4, SERTAD1, ZNF770, CYP39A1, MMADHC,
ZNF24, CCNQP3, IL18R1, CRISPLD2, TMSB4XP8, CLEC7A, REV1, OR7E157P, PPP3CB, TIMP3, PLPP6, SGCG, RBM7, OR7E155P, SERINC3, AC072052.7, RNF180, PGM5, MAPK8, SKIL, EPHA3, MPDZ, BLNK, NIPAL1, RP11-330M2.3,
TENT5A, PAFAH1B1, ABRAXAS2, IL1R1, EVA1A, AGMO, CFHR2, RP11-458I4.2, TRMT11, RNF217, CNIH1, RSBN1, LRRC40, AC013403.13, FEM1C, RBFOX2, DACT1, ANGPTL3, KLHL28, PDZRN3, CTD-3074O7.7, SLC25A32, RP11-413E1.2, RGCC, CACNA2D3,
AADAC, NFKBIZ, ZC2HC1C, TRAF6, GNAQ, VNN3P, HDIP1, TM2D3, PPP2R2A, AKAP11, TRAPPC6B, SLC19A2, ANAPC10, ITPRIP, TTC19, TGIF1, HBEGF, AC000041.10, SNX13, PLK3, PANX3, RYBP, LHFPL6, COQ10B, ARL5B,
CCN1, IGFBP3, ID2, HGF, SIRT1, SYNPO2, DLC1, RAB28P1, PTX4, UFL1, CYSLTR2, AP1AR, STK38L, UBL3, EEF1AKMT2, KCNJ15, OSGIN2, NRG1, PSMD12, UBE2W, FKBP7, PRR18, LIN7C, ANTXR1, ZBTB43,
SLC22A10, AADACP1, FBXO21, CYP2B6, ZC3H12C, EGR3, PPARGC1A, BIRC2, PLSCR1, IMPACT, NSUN6, DCUN1D4, CCDC186, SLCO1B3, INSC, RUNDC3B, NADK2, ZNF654, EPM2AIP1, AP000866.1, BCAP29, ZC3H12A, NDUFA5, LECT2, PPTC7

Transcription factor: KLF10 (KLF transcription factor 10)
